Organism: Rattus norvegicus
Source: Alliance of Genome Resources disease annotations
Evidence codes: IEA electronic annotation

Associated genes (1):
- Gnptg: implicated via orthology, IEA based on GNPTG (Hsa)

Disease: mucolipidosis III gamma
A mucolipidosis that is characterized by short stature, skeletal abnormalities, cardiomegaly, and developmental delay and that has material basis in homozygous or compound heterozygous mutation in the GNPTG gene, which encodes the gamma subunit of N-acetylglucosamine-1-phosphotransferase, on chromosome 16p13.
Identifier: DOID:0080678
Synonyms: GNPTG-MUCOLIPIDOSIS; ML IIIC; ML III gamma; mucolipidosis IIIC; mucolipidosis III, complementation group C; mucolipidosis III, Iranian variant form
Parent terms: is a autosomal recessive disease; is a mucolipidosis; is a glycoproteinosis
